GO term: JUN kinase binding
Species: Homo sapiens
Database: Gene Ontology annotations
Description: Binding to JUN kinase, an enzyme that catalyzes the phosphorylation and activation of members of the JUN family.
Identifier: GO:0008432
Synonyms: JNK binding
Parent terms: is a protein kinase binding
Aspect: molecular function
Evidence codes: IBA biological aspect of ancestor; IDA direct assay; IEA electronic annotation; IPI physical interaction; ISS sequence or structural similarity

Genes annotated directly (11):
- DUSP10 (dual specificity phosphatase 10): enables, IDA PMID:10391943
- DUSP16 (dual specificity phosphatase 16): enables, IPI with MAPK8 PMID:11489891
- GSTP1 (glutathione S-transferase pi 1): enables, ISS
- HES1 (hes family bHLH transcription factor 1): enables, IEA
- MAD2L2 (mitotic arrest deficient 2 like 2): enables, IDA PMID:17296730
- MAPK8IP1 (mitogen-activated protein kinase 8 interacting protein 1): enables, IBA; IEA
- MAPK8IP2 (mitogen-activated protein kinase 8 interacting protein 2): enables, IBA
- MAPK8IP3 (mitogen-activated protein kinase 8 interacting protein 3): enables, IBA
- PTK2 (protein tyrosine kinase 2): enables, IDA PMID:10925297
- RNF13 (ring finger protein 13): enables, IDA PMID:23378536
- SPAG9 (sperm associated antigen 9): enables, IBA; IEA
